Organism: Homo sapiens
Source: Harmonizome dataset HMDB Metabolites of Enzymes
Set type: metabolite
Association: protein-metabolite associations by manual literature curation
Measurement: association by literature curation

Genes (34):
CETP, LIPG, CPT2, CES1, PLB1, PNLIPRP1, LIPE, LIPF, DGAT2, CD36, CPT1B, APOA4, SLC27A1, PNLIP, LIPA, APOB, APOA5, APOE, CPT1A, MGLL, MTTP, LIPC, LPL, PNPLA4, MOGAT2,
PNPLA3, PNLIPRP2, CEL, MOGAT3, APOA1, MOGAT1, DGAT1, APOC3, P4HB

Set: TG(16:1(9Z)/22:0/20:3n6)
Link: http://www.hmdb.ca/metabolites/HMDB48533
